Transcription factor: ATF7 (activating transcription factor 7)
Species: Homo sapiens
Database: ChEA3 tissue library, hematopoietic
Content: genes co-expressed with the factor in samples of this tissue

Co-expressed genes (300):
IFNA20P IFNA11P RP11-256K9.1 ESR1 KRT18P49 RP11-1396O13.1 PSMA2P3 RP4-620F22.3 AC002985.3 CHD8 RPL10P14 UBTFL7 SOS1 ATPSCKMT RPS20P31 CUBNP3 RP11-485C11.1 RP11-21M7.2 RP13-488H8.1 RPS4XP16 SLC38A4 DRGX MBD1 PCNPP2 ERICH4
DEFB124 KBTBD11 MTCO2P33 DPY19L4 GPAA1P1 CTD-2339M3.1 CYP1A1 ARL5B CTC-493P15.2 DNAAF11 ADD3 NLRC5 RP11-479I16.2 STAG3 TOPBP1 AC010518.2 HNRNPDP2 CTD-2132N18.3 ARHGEF7 PCMTD1P7 SLC8A3 ZNF547 MYO5BP2 SLFNL1 DCAF13P3
ELK3 RPSAP29 ERICH6 PACS1 SUGT1P2 TMED11P RPL21P108 PFKFB4 ZMIZ1 RPL5P30 TOMM70 SRSF5 HNRNPA1P76 CUBN CCDC66 TMPRSS11A DUSP5P2 MAPKAP1 UBTD2 HCG4P7 CAPNS1 ZXDA RPL35AP RP11-219I21.1 RP11-93L14.1
SNX24 KLHL15 MYADM TPP1 SEMA6C CELF2 RP11-177C12.1 RP3-334F4.2 AC037459.4 ITPRID2 TRAJ46 SPRED2 RP11-98H4.4 SRRM2 DDX17 RP3-341D10.1 TRAJ47 BCL2L2 TRAJ45 YLPM1 RP11-2A1.1 IGLV3-2 VKORC1L1 AC073464.7 ISCA1P2
AC018804.6 SNX8 KLRB1 ARNT2 USP41P CPSF7 MTMR7 AL031601.4 AC004980.8 RP11-266K4.1 GPR174 RP11-45H22.1 GSK3B HRK SETP12 AP000648.6 CYREN SYNGAP1 SIRAL1 IFT80 CHD3 RP11-250H24.6 KCNH8 RPS20P4 MFSD8
AATF NSD2 STPG2 LMOD2 RP11-427P5.3 ESYT2 PYDC1 ZNF8-ERVK3-1 HNRNPUL2-BSCL2 DOLK SSH3 FAM184A CFAP65 TASOR RP11-241F15.1 DCAF13P1 HNRNPUL1 C1QTNF9 MTRNR2L8 ANP32D MTATP6P27 CDRT15 LMNTD2 UBQLN4P1 TPT1
MYL6P1 ANP32A RP11-640N20.5 ZNF324 APH1B BLOC1S4 EPHX3 P2RY4 RPS4XP23 GYG2 YTHDF3 KCNQ5 PBX2 HNRNPUL2 PTDSS1 KPNA6 KLHL29 SCYL2 MFSD1 KCNIP1 FRAT2 USB1 OR7E15P EIF3L RP11-6J24.3
RPL22 RP4-816N1.8 AC000041.8 CDRT15P1 RAB7A PCDHGB3 RPS3A H2AZ2 RP11-16F15.4 VPS28 LENG8 AOX2P KRT18P3 TMEM164 EXOC6B BBS2 RP11-705C15.2 RP11-822E23.3 ZNG1E WIPF1 ANGPTL7 C18ORF21 TAF15 ARHGAP21 FERRY3
SIAH1 RP11-552J9.6 CHSY1 RP11-557B9.1 RP11-561G1.3 AC255361.1 MYO18A SPTLC1P2 AHNAK ATG16L2 RP11-736I10.2 PTP4A1 TRBV10-3 CDRT15L2 TLR1 CREB3L2 RUNX1 KMT2D DNAJC13 SMARCC1 TMLHE TGOLN2 TBC1D9B F13A1 RP11-58K22.2
SLC5A3 MT-ND4L PRR12 PBXIP1 MTERF4 BIVM-ERCC5 RP11-690D19.1 TEX30 CNTROB IMP4 RP1-37M3.8 RP11-793K1.1 ZFP69 NBPF1 SMIM17 PRAM1 APLP2 OR7E66P ZNF609 B4GALNT2P1 ZHX1-C8orf76 CTC-398G3.2 BCRP5 MATCAP1 KAT8
ZC3H3 INPP5D RP1-95L4.3 NSD1 VIM PHF2 CCNI YTHDF2 RP11-562I5.2 GTPBP6 ALOX15B MARVELD1 SRSF4 RPS2P2 RPS4XP10 CYP2C8 NCKAP1L MOV10 CAMTA2 SLC19A2 ZMYM3 AGGF1P2 CHRNA3 MFN2 DDX18P6
RP11-350D23.4 KLF6 SCN4A SLC37A1 WDR4 MRPL37P1 FPGT-TNNI3K ERLIN1 CTD-2290P7.1 RP11-488L18.4 PTTG1IP GAS7 HIGD1AP16 URGCP KDM5C SOX30 UBE2D3P1 AC092066.6 KRT8P21 DELE1 TRIM33 CICP14 POM121 GATAD2B TLCD4-RWDD3
